Phenotype: normal frequency of meiotic crossover associated with gene conversion
Species: Schizosaccharomyces pombe
Database: PomBase single-locus phenotype annotations
Description: A cellular process phenotype in which the frequency of crossover associated with a gene conversion event during meiotic recombination is normal (i.e. indistinguishable from wild type).
Identifier: FYPO:0005657
Synonyms: normal levels of meiotic crossover associated with a gene conversion event
Parent terms: is a normal meiotic recombination

Genes whose perturbation gives this phenotype (2):
- rqh1 (RecQ type DNA helicase Rqh1): rqh1delta (deletion, reporter gene assay) PMID:25414342
- dmc1 (RecA family recombinase DMC1): dmc1delta (deletion, reporter gene assay) PMID:25414342
